regulation of translation
Arabidopsis thaliana, Gene Ontology annotations

Any process that modulates the frequency, rate or extent of the chemical reactions and pathways resulting in the formation of proteins by the translation of mRNA or circRNA.

Identifier: GO:0006417
Synonyms: regulation of protein anabolism; regulation of protein biosynthesis; regulation of protein formation; regulation of protein synthesis
Parent terms: is a post-transcriptional regulation of gene expression; is a regulation of protein metabolic process
Regulates: regulates translation
Child terms with annotated genes: regulation of translational initiation (4); regulation of translational elongation (5); regulation of translational termination (1); negative regulation of translation (38); regulation of translation in response to stress (3); positive regulation of translation (18); circadian regulation of translation (1); regulation of cytoplasmic translation (3)
Aspect: biological process
Evidence codes: IBA biological aspect of ancestor; IDA direct assay; IEA electronic annotation; IEP expression pattern; IGI genetic interaction; IMP mutant phenotype; TAS traceable author statement

Genes annotated directly (10):
- ACS9 (1-aminocyclopropane-1-carboxylate synthase 9): acts upstream of or within, IDA PMID:9952448
- ATARCA (Transducin/WD40 repeat-like superfamily protein): acts upstream of or within, IGI with RACK1B_AT PMID:21098678
- FBP7 (F-box protein 7): acts upstream of or within, IMP PMID:17240087
- HCF107 (high chlorophyll fluorescent 107): acts upstream of or within, IMP PMID:11549768 | involved in, IMP PMID:15918885; IBA
- LARP1a (LA RNA-binding protein): involved in, IEA
- MPC (maternally expressed pab C-terminal): acts upstream of or within, TAS PMID:18796636
- PTB1 (polypyrimidine tract-binding protein 1): acts upstream of or within, IEP PMID:20735772 | involved in, IEA
- PTB2 (polypyrimidine tract-binding protein 2): acts upstream of or within, IEP PMID:20735772 | involved in, IEA
- PTB3 (polypyrimidine tract-binding protein 3): acts upstream of or within, IEP PMID:20735772
- RACK1B_AT (receptor for activated C kinase 1B): acts upstream of or within, IGI with ATARCA PMID:21098678

Genes annotated directly: involved in, IBA (8):
AT2G43320, AT3G07810, AT5G47620, EMB3126, ILA, PIR121, PUM24, RPL4

Further genes annotated to more specific terms (58):
- AGO1 (Stabilizer of iron transporter SufD / Polynucleotidyl transferase)
- AGO7 (Argonaute family protein)
- AT1G02080 (transcription regulator)
- AT1G79090 (topoisomerase II-associated protein)
- AT2G25830 (YebC-like protein)
- AT2G45810 (DEA(D/H)-box RNA helicase family protein)
- AT3G07110 (Ribosomal protein L13 family protein)
- AT3G20390 (endoribonuclease L-PSP family protein)
- AT3G22270 (Topoisomerase II-associated protein PAT1)
- AT3G24830 (Ribosomal protein L13 family protein)
- AT3G46610 (Pentatricopeptide repeat (PPR-like) superfamily protein)
- AT3G49100 (Signal recognition particle, SRP9/SRP14 subunit)
- AT3G58110 (uncharacterized protein)
- AT3G61240 (DEA(D/H)-box RNA helicase family protein)
- AT4G13170 (Ribosomal protein L13 family protein)
- AT4G14990 (Topoisomerase II-associated protein PAT1)
- AT5G02160 (uncharacterized protein)
- AT5G08650 (Small GTP-binding protein)
- AT5G20220 (zinc knuckle (CCHC-type) family protein)
- AT5G39900 (Small GTP-binding protein)
- AT5G42950 (GYF domain-containing protein)
- AT5G44330 (Tetratricopeptide repeat (TPR)-like superfamily protein)
- AT5G46580 (pentatricopeptide (PPR) repeat-containing protein)
- AT5G48760 (Ribosomal protein L13 family protein)
- AT5G63080 (2-oxoglutarate (2OG) and Fe(II)-dependent oxygenase superfamily protein)
- AT5G63440 (hypothetical protein (DUF167))
- ATL5
- CRB (chloroplast RNA binding protein)
- CSP41A (chloroplast stem-loop binding protein of 41 kDa)
- DCL2 (dicer-like 2)
- DCP5 (decapping 5)
- DCP5-L (decapping 5-like protein)
- DRT112 (Cupredoxin superfamily protein)
- EIF3E (eukaryotic translation initiation factor 3E)
- EIF3K (eukaryotic translation initiation factor 3K)
- emb1473 (Ribosomal protein L13 family protein)
- GBF6 (G-box binding factor 6)
- GCN2 (protein kinase family protein)
- HB-1
- HSP101 (heat shock protein 101)
- ILP1
- MS5 (Tetratricopeptide repeat (TPR)-like superfamily protein)
- PAB2 (poly(A) binding protein 2)
- PDE338 (Nucleic acid-binding proteins superfamily)
- PHYA (phytochrome A)
- PK1 (protein-serine kinase 1)
- RACK1C_AT (receptor for activated C kinase 1C)
- RDR6 (RNA-dependent RNA polymerase 6)
- RH8 (RNAhelicase-like 8)
- RPL5B (ribosomal protein L5 B)
- S6K2 (serine/threonine protein kinase 2)
- SGS3 (XS domain-containing protein / XS zinc finger domain-containing protein-like protein)
- SUO (protein SUO)
- SVP (K-box region and MADS-box transcription factor family protein)
- SVR7 (pentatricopeptide (PPR) repeat-containing protein)
- TIF3H1 (translation initiation factor 3 subunit H1)
- UPF3 (Smg-4/UPF3 family protein)
- ZFN1 (zinc finger protein 1)
